Transcription factor: RFX8 (regulatory factor X8)
Species: Homo sapiens
Database: ChEA3 tissue library, endocrine glands
Content: genes co-expressed with the factor in samples of this tissue

Co-expressed genes (300):
MYLKP1, RP11-1378G18.1, OR8D2, PTGFR, SPATA31E1, TRPA1, RP11-745H7.1, AC011406.2, SP9, HMGN2P30, SHMT1P1, OR2J4P, BCRP7, CTC-360J11.4, FAM90A17, RPL7P25, PURG, CTD-3148I10.9, CAPN14, PHB1P15, KARS1P1, SLC22A14, HMX2, KRT18P39, AC010522.1,
ADORA2BP1, RP13-1056D16.2, RP11-89B16.2, CICP8, FO538757.2, CALHM3, IL13, OR7E105P, NPAP1P6, RP11-126O22.11, OR4A16, SLC6A19, SPACA1, SMPD4P2, AIFM1P1, TTC39DP, RFPL4AP1, OR11K2P, GOLGA8EP, GAGE12C, GAGE12D, RP11-1060J15.5, CICP23, RP11-216N14.5, MTND1P20,
SRY, SSU72P6, DNM1P49, SSU72L5, AC009237.10, RP11-219G17.6, RP11-163O19.11, CEACAM18, UCMA, AC069282.6, AC006509.4, PDLIM1P3, PRR30, TPT1P11, SLC32A1, H2BW2, TRIM43, THUMPD1P1, SEPTIN7P1, CICP11, NBPF7P, SSU72L4, OR2M5, OR2M7, POM121L12,
RP11-716A19.3, BCRP6, RP11-5N19.3, TSBP1, KRT74, RP11-564C4.4, PRDM9, KIR3DP1, RP11-90H3.1, RP11-345P4.11, PGAM4P2, TTTY25P, KRT17P1, ELMO2P1, RP11-536P16.4, AK4P5, TMEM256P1, AKR1B1P6, SPACA3, UNC93B2, CYP2A7P1, TRBV7-9, AC092159.1, KRTAP10-7, PRELID3BP10,
IMPDH1P11, TECRP2, CIMAP1D, POTED, AP000350.8, FECHP1, RP11-344L13.1, RP11-433P17.1, CICP22, RP11-4M23.4, RP11-288K12.1, CT45A1, RP11-347C12.12, HPS3, RBPJP6, KIR2DS4, USP17L22, RP11-414H17.2, RP11-536P16.8, YPEL5P2, KRTAP10-3, KRTAP6-3, CYP2C59P, PRAMEF6, RP11-241F15.5,
CFAP77, RP11-56P9.10, RNF151, RP1-290I10.2, RP11-356C4.6, VSTM2B, CTC-523E23.10, CTD-3236F5.1, RP11-115A14.1, KRT8P40, RP11-293B20.2, PGLYRP1, RPL23AP4, RPS24P16, AC007322.3, AC010141.1, USP17L16P, NUDT19P5, ZFRP1, IGLV3-13, HTR4, AC006461.2, RP11-371E8.2, GOLGA8DP, CTB-96E2.2,
PYDC1, S100A7A, GLDCP1, TUBB8P3, PLPPR5, RP11-640N20.8, RP11-281O15.7, ODF4, GOLGA2P8, ABC14-864958H18.2, ANKRD26P3, TBC1D21, WFIKKN1, DCAF13P2, MTATP6P30, MARCKSL1P1, SLC28A1, INTS4P2, MARK2P15, ADAM6, CH507-152C13.4, RP11-382J24.2, SLC22A8, ABCD1P2, RP11-129B9.2,
MAGEB6B, CUBNP1, PSMC1P13, HNRNPH1P2, OR1X5P, AL133244.1, MRPS31P1, GRPEL2P3, PIEZO1P2, RPS4XP19, KRT18P50, KRT16P1, RP11-467J12.2, EOMES, FAM90A5, CHRNA2, KB-1396H2.2, ZIC5, RP11-440J4.2, UROC1, ADGRE1, PROX2, BX072566.1, FOXD4L5, AKR1C8,
MTCO3P30, PUDPP2, SPATA8, PRR5L, PDCD6IPP1, KCNV2, RP11-708L7.9, HAPLN4, RP11-333A23.2, WFDC12, RP11-674I16.1, RP11-883G10.1, MYBPHL, MTND2P13, CICP26, XRCC6P4, KRT18P24, RP11-528A4.3, FIG4, OR2L8, RP11-400K9.2, KIR3DL1, TERF1P5, RP11-302F12.2, RP11-102M11.1,
GOT2P2, CCDC102B, SEPHS1P1, KRT25, RP1-232L24.4, PDE1C, AC010150.1, GOLT1B, NAA30, RP11-104C4.2, RABIF, TSN, THAP12P5, BMS1P16, CCDC87, FAM90A14, UOX, TYW3, TNPO1, RP11-262H14.5, RP1-102E24.9, EDIL3, RPL4P4, CTD-3187F8.12, RP11-667F9.1,
RPS18P9, OR2F1, TMED7, ANKRD53, PNPLA8, PRR23B, RP11-4K3__A.3, SLITRK1, FAM90A12, REXO1L6P, GPR32P1, GPC6, KRR1P1, NDC1, MESP1, LAIR2, ASNSP1, LINC02881, TM9SF4, MAD2L2, LLNLR-276E7.1, GPR180, LDHAL6B, TAS1R1, OBP2A,
SNX7, AK6, SLC25A40, HSPD1P10, UBA6, POLG2, SUMO1P2, KISS1R, DCBLD2, ZNF530, SF3A3P1, LLFOS-48D6.2, RHOQP1, ITGA5, KB-226F1.5, ZBTB5, H3C8, GALR3, DNM1P34, PPFIA4, AHNAK2, RP1, EEF1E1-BLOC1S5, RP11-178H8.3, SLC4A7
